retinitis pigmentosa 20
Xenopus laevis, Alliance of Genome Resources disease annotations

A retinitis pigmentosa that has material basis in mutation in the RPE65 gene on chromosome 1p31.

Identifier: DOID:0110353
Synonyms: RP20
Parent terms: is a autosomal recessive disease; is a retinitis pigmentosa
Evidence codes: IEA electronic annotation

Associated genes (2):
- rpe65.L (retinal pigment epithelium-specific protein 65kDa L homeolog): implicated via orthology, IEA based on RPE65 (Hsa)
- rpe65.S (retinal pigment epithelium-specific protein 65kDa S homeolog): implicated via orthology, IEA based on RPE65 (Hsa)
